Organism: Saccharomyces cerevisiae S288C
Source: Gene Ontology annotations
Aspect: cellular component
Evidence codes: IBA biological aspect of ancestor; IDA direct assay; IEA electronic annotation; IPI physical interaction

Genes annotated directly (4):
- MVB12 (ubiquitin-binding ESCRT-I subunit protein MVB12): part of, IDA PMID:17135292; IPI with STP22 PMID:17135292; IDA PMID:17145965; IPI with STP22 PMID:17145965; 2 more
- VPS28 (ESCRT-I subunit protein VPS28): part of, IPI with STP22, SRN2 PMID:11511343; IDA PMID:15044434; IPI with STP22 PMID:16615894; IPI with SRN2 PMID:16615894; 3 more
- SRN2 (ESCRT-I subunit protein SRN2): part of, IPI with STP22, VPS28 PMID:11511343; IDA PMID:15044434; IPI with STP22 PMID:16615894; IPI with VPS28 PMID:16615894; 3 more
- STP22 (ubiquitin-binding ESCRT-I subunit protein STP22): part of, IDA PMID:15044434; IPI with SRN2 PMID:16615894; IPI with VPS28 PMID:16615894; IPI PMID:17442384; 1 more

GO term: ESCRT I complex
An endosomal sorting complex required for transport. It consists of the class E vacuolar protein sorting (Vps) proteins and interacts with ubiquitinated cargoes.
Identifier: GO:0000813
Parent terms: is a ESCRT complex; is a membrane protein complex; part of endosome membrane
